Organism: Homo sapiens
Source: miEAA, miRTarBase mature

microRNAs (1):
- hsa-miR-335-5p

microRNA set: RGS18
